NCI-H2023
Homo sapiens, Harmonizome dataset Sanger Dependency Map Cancer Cell Line Proteomics

cell line derived from Squamous Cell Lung Carcinoma Metastasis (Cell Model Passports, SIDM00753)

Link: https://cellmodelpassports.sanger.ac.uk/passports/SIDM00753
Set type: cell line
Association: gene-cell line associations by differential expression of genes across cell lines
Measurement: protein expression by mass spectrometry

Higher abundance (99):
- ABCC1 (ATP binding cassette subfamily C member 1 (ABCC1 blood group))
- AKR1B10 (aldo-keto reductase family 1 member B10)
- AKR1C2 (aldo-keto reductase family 1 member C2)
- AKR1C3 (aldo-keto reductase family 1 member C3)
- AKR1D1 (aldo-keto reductase family 1 member D1)
- ALDH3A2 (aldehyde dehydrogenase 3 family member A2)
- ALG13 (ALG13 UDP-N-acetylglucosaminyltransferase subunit)
- ANKRD13A (ankyrin repeat domain 13A)
- ASPH (aspartate beta-hydroxylase)
- ATP2A2 (ATPase sarcoplasmic/endoplasmic reticulum Ca2+ transporting 2)
- AUP1 (AUP1 lipid droplet regulating VLDL assembly factor)
- BLVRB (biliverdin reductase B)
- CES1 (carboxylesterase 1)
- CHP1 (calcineurin like EF-hand protein 1)
- CLCC1 (chloride channel CLIC like 1)
- CLPTM1 (CLPTM1 regulator of GABA type A receptor forward trafficking)
- COX6C (cytochrome c oxidase subunit 6C)
- CPS1 (carbamoyl-phosphate synthase 1)
- CRYBG3 (crystallin beta-gamma domain containing 3)
- CRYZ (crystallin zeta)
- CYC1 (cytochrome c1)
- CYP4F11 (cytochrome P450 family 4 subfamily F member 11)
- DAP3 (death associated protein 3)
- DHX30 (DExH-box helicase 30)
- DNAJA3 (DnaJ heat shock protein family (Hsp40) member A3)
- ENDOG (endonuclease G)
- EPHX1 (epoxide hydrolase 1)
- ESRRB (estrogen related receptor beta)
- G6PD (glucose-6-phosphate dehydrogenase)
- GRSF1 (G-rich RNA sequence binding factor 1)
- GSR (glutathione-disulfide reductase)
- GSTA3 (glutathione S-transferase alpha 3)
- HSD3B1 (hydroxy-delta-5-steroid dehydrogenase, 3 beta- and steroid delta-isomerase 1)
- HSPA13 (heat shock protein family A (Hsp70) member 13)
- KYNU (kynureninase)
- LRP8 (LDL receptor related protein 8)
- MAN2A1 (mannosidase alpha class 2A member 1)
- ME1 (malic enzyme 1)
- MFF (mitochondrial fission factor)
- MGAT5 (alpha-1,6-mannosylglycoprotein 6-beta-N-acetylglucosaminyltransferase)
- MGST1 (microsomal glutathione S-transferase 1)
- MRPL14 (mitochondrial ribosomal protein L14)
- MRPL22 (mitochondrial ribosomal protein L22)
- MRPL24 (mitochondrial ribosomal protein L24)
- MRPL28 (mitochondrial ribosomal protein L28)
- MRPL41 (mitochondrial ribosomal protein L41)
- MRPL9 (mitochondrial ribosomal protein L9)
- MRPS15 (mitochondrial ribosomal protein S15)
- MRPS16 (mitochondrial ribosomal protein S16)
- MRPS18B (mitochondrial ribosomal protein S18B)
- MRPS23 (mitochondrial ribosomal protein S23)
- MRPS34 (mitochondrial ribosomal protein S34)
- MRPS35 (mitochondrial ribosomal protein S35)
- MRPS9 (mitochondrial ribosomal protein S9)
- MRRF (mitochondrial ribosome recycling factor)
- MTX2 (metaxin 2)
- NAMPT (nicotinamide phosphoribosyltransferase)
- NDUFA6 (NADH:ubiquinone oxidoreductase subunit A6)
- NDUFS1 (NADH:ubiquinone oxidoreductase core subunit S1)
- NDUFS2 (NADH:ubiquinone oxidoreductase core subunit S2)
- NDUFS5 (NADH:ubiquinone oxidoreductase subunit S5)
- NDUFS7 (NADH:ubiquinone oxidoreductase core subunit S7)
- NDUFV1 (NADH:ubiquinone oxidoreductase core subunit V1)
- NPC1 (NPC intracellular cholesterol transporter 1)
- NR2C2 (nuclear receptor subfamily 2 group C member 2)
- PECR (peroxisomal trans-2-enoyl-CoA reductase)
- PEX14 (peroxisomal biogenesis factor 14)
- PGD (phosphogluconate dehydrogenase)
- PON2 (paraoxonase 2)
- POP1 (POP1 ribonuclease P/MRP subunit)
- PPP6R2 (protein phosphatase 6 regulatory subunit 2)
- PTGR1 (prostaglandin reductase 1)
- RAB10 (RAB10, member RAS oncogene family)
- RAB27B (RAB27B, member RAS oncogene family)
- RBM45 (RNA binding motif protein 45)
- SCG3 (secretogranin III)
- SFT2D3 (SFT2 domain containing 3)
- SLC35F6 (solute carrier family 35 member F6)
- SLC3A2 (solute carrier family 3 member 2)
- SLC4A2 (solute carrier family 4 member 2)
- SLC7A5 (solute carrier family 7 member 5)
- SNX8 (sorting nexin 8)
- SPRYD7 (SPRY domain containing 7)
- SQSTM1 (sequestosome 1)
- SRXN1 (sulfiredoxin 1)
- TFPI (tissue factor pathway inhibitor)
- TIMM17A (translocase of inner mitochondrial membrane 17A)
- TIMM50 (translocase of inner mitochondrial membrane 50)
- TMCO1 (transmembrane and coiled-coil domains 1)
- TMED5 (transmembrane p24 trafficking protein 5)
- TMEM106B (transmembrane protein 106B)
- TMEM205 (transmembrane protein 205)
- TOMM20 (translocase of outer mitochondrial membrane 20)
- TXNRD1 (thioredoxin reductase 1)
- UBE2G2 (ubiquitin conjugating enzyme E2 G2)
- UGDH (UDP-glucose 6-dehydrogenase)
- URB2 (URB2 ribosome biogenesis homolog)
- ZC3HAV1 (zinc finger CCCH-type containing, antiviral 1)
- ZMPSTE24 (zinc metallopeptidase STE24)

Lower abundance (100):
- MIEF1 (mitochondrial elongation factor 1)
- HOOK1 (hook microtubule tethering protein 1)
- ARIH2 (ariadne RBR E3 ubiquitin protein ligase 2)
- PHF6 (PHD finger protein 6)
- ACAP2 (ArfGAP with coiled-coil, ankyrin repeat and PH domains 2)
- MAP3K7CL (MAP3K7 C-terminal like)
- HIF1AN (hypoxia inducible factor 1 subunit alpha inhibitor)
- CDCA5 (cell division cycle associated 5)
- RAB6B (RAB6B, member RAS oncogene family)
- GMEB2 (glucocorticoid modulatory element binding protein 2)
- SENP3 (SUMO specific peptidase 3)
- APPL1 (adaptor protein, phosphotyrosine interacting with PH domain and leucine zipper 1)
- BRD4 (bromodomain containing 4)
- KITLG (KIT ligand)
- ARHGEF11 (Rho guanine nucleotide exchange factor 11)
- ATL1 (atlastin GTPase 1)
- RBM22 (RNA binding motif protein 22)
- EEIG2 (EEIG family member 2)
- ARID2 (AT-rich interaction domain 2)
- PSMB10 (proteasome 20S subunit beta 10)
- TSLIG1 (tRNA splicing ligase complex subunit 1)
- PCYT2 (phosphate cytidylyltransferase 2, ethanolamine)
- CLCN3 (Cl-/H+ antiporter 3)
- VWA1 (von Willebrand factor A domain containing 1)
- ATRX (ATRX chromatin remodeler)
- DDX39A (DExD-box helicase 39A)
- GCC1 (GRIP and coiled-coil domain containing 1)
- SLIT1 (slit guidance ligand 1)
- MARK2 (microtubule affinity regulating kinase 2)
- PPIP5K2 (diphosphoinositol pentakisphosphate kinase 2)
- CWC27 (CWC27 spliceosome associated cyclophilin)
- NDFIP1 (Nedd4 family interacting protein 1)
- ZWINT (ZW10 interacting kinetochore protein)
- TSLIG2 (tRNA splicing ligase complex subunit 2)
- HDAC2 (histone deacetylase 2)
- CDC23 (cell division cycle 23)
- ARL6IP4 (ARF like GTPase 6 interacting protein 4)
- C2CD2L (C2CD2 like)
- HAO2 (hydroxyacid oxidase 2)
- SMAP1 (small ArfGAP 1)
- PPP4R2 (protein phosphatase 4 regulatory subunit 2)
- PSIP1 (PC4 and SRSF1 interacting protein 1)
- FARS2 (phenylalanyl-tRNA synthetase 2, mitochondrial)
- LSM14A (LSM14A mRNA processing body assembly factor)
- UBQLN4 (ubiquilin 4)
- TCF12 (transcription factor 12)
- CXCL11 (C-X-C motif chemokine ligand 11)
- PDCL (phosducin like)
- CUL4B (cullin 4B)
- CKS1B (CDC28 protein kinase regulatory subunit 1B)
- CWC15 (CWC15 spliceosome associated protein)
- GALT (galactose-1-phosphate uridylyltransferase)
- ABHD17B (abhydrolase domain containing 17B, depalmitoylase)
- MTNAP1 (mitochondrial nucleoid associated protein 1)
- NFRKB (nuclear factor related to kappaB binding protein)
- PCDHB4 (protocadherin beta 4)
- RAB43 (RAB43, member RAS oncogene family)
- UBR7 (ubiquitin protein ligase E3 component n-recognin 7)
- GDF15 (growth differentiation factor 15)
- DEK (DEK proto-oncogene)
- GCDH (glutaryl-CoA dehydrogenase)
- AHCYL1 (adenosylhomocysteinase like 1)
- CNPY3 (canopy FGF signaling regulator 3)
- HSF1 (heat shock transcription factor 1)
- GNL1 (G protein nucleolar 1)
- BRD2 (bromodomain containing 2)
- TBCD (tubulin folding cofactor D)
- PDE6D (phosphodiesterase 6D)
- MMRN1 (multimerin 1)
- CFDP1 (chromatin remodeling protein CFDP1)
- MIER1 (MIER1 transcriptional regulator)
- DAZAP1 (DAZ associated protein 1)
- SNRPB2 (small nuclear ribonucleoprotein polypeptide B2)
- SF1 (splicing factor 1)
- PHF10 (PHD finger protein 10)
- ARL2 (ARF like GTPase 2)
- CHD2 (chromodomain helicase DNA binding protein 2)
- TMEM70 (transmembrane protein 70)
- MLLT1 (MLLT1 super elongation complex subunit)
- NAA40 (N-alpha-acetyltransferase 40, NatD catalytic subunit)
- DDX19A (DEAD-box helicase 19A)
- PITX1 (paired like homeodomain 1)
- BABAM1 (BRISC and BRCA1 A complex member 1)
- RAB24 (RAB24, member RAS oncogene family)
- BPTF (bromodomain PHD finger transcription factor)
- MAP1S (microtubule associated protein 1S)
- MRPS6 (mitochondrial ribosomal protein S6)
- DIDO1 (death inducer-obliterator 1)
- POLDIP3 (DNA polymerase delta interacting protein 3)
- HSD17B7 (hydroxysteroid 17-beta dehydrogenase 7)
- VPS37C (VPS37C subunit of ESCRT-I)
- COMMD1 (copper metabolism domain containing 1)
- NID2 (nidogen 2)
- SEMA3C (semaphorin 3C)
- OBSL1 (obscurin like cytoskeletal adaptor 1)
- RBM27 (RNA binding motif protein 27)
- PPIL3 (peptidylprolyl isomerase like 3)
- ATP5IF1 (ATP synthase inhibitory factor subunit 1)
- GTF2A1 (general transcription factor IIA subunit 1)
- GGA2 (golgi associated, gamma adaptin ear containing, ARF binding protein 2)
